Organism: Homo sapiens
Source: miEAA, NPInter precursor

microRNAs (1):
- hsa-mir-216b

microRNA set: RP11-474D1.4
